Organism: Dictyostelium discoideum
Source: Gene Ontology annotations
Aspect: biological process
Evidence codes: IBA biological aspect of ancestor; IEA electronic annotation

Genes annotated directly (2):
- clcF (CLC 1/2 family protein): involved in, IEA; IBA
- clcE (CLC 1/2 family protein): involved in, IEA; IBA

Genes annotated directly: involved in, IEA (4):
- clcA (CLC 6/7 family protein)
- clcB (CLC 6/7 family protein)
- clcC (CLC 6/7 family protein)
- clcD (CLC 6/7 family protein)

Further genes annotated to more specific terms (3):
DDB_G0268074, DDB_G0276663, DDB_G0290313

GO term: chloride transport
The directed movement of chloride into, out of or within a cell, or between cells, by means of some agent such as a transporter or pore.
Identifier: GO:0006821
Parent terms: is a monoatomic anion transport; is a inorganic anion transport
Child terms with annotated genes: chloride transmembrane transport (9)
